GO term: positive regulation of striated muscle tissue development
Species: Gallus gallus
Database: Gene Ontology annotations
Description: Any process that activates or increases the frequency, rate or extent of striated muscle development.
Identifier: GO:0045844
Synonyms: up regulation of striated muscle development; up-regulation of striated muscle development; upregulation of striated muscle development
Parent terms: is a regulation of striated muscle tissue development; is a positive regulation of muscle organ development; is a positive regulation of muscle tissue development
Regulates: positively regulates striated muscle tissue development
Child terms with annotated genes: positive regulation of skeletal muscle tissue development (9)
Aspect: biological process
Evidence codes: IEA electronic annotation

Genes annotated directly (1):
- MKL2 (MKL1/myocardin like 2): involved in, IEA

Further genes annotated to more specific terms (9):
- CTNNB1 (catenin beta 1)
- DLL1 (delta like canonical Notch ligand 1)
- IGF2 (insulin like growth factor 2)
- LMOD3 (leiomodin 3)
- MEF2C (myocyte enhancer factor 2C)
- MYF5 (myogenic factor 5)
- MYF6 (myogenic factor 6)
- MYOD1 (myogenic differentiation 1)
- MYOG (myogenin)
